Relations of Homo sapiens MPP4 in curated interaction databases, through Pathway Commons

MPP4 interacts with CRB1 (IntAct) [PMID 15914641]; FASLG (IntAct/BioGRID) [PMID 19807924]; PALS1 (IntAct/HPRD) [PMID 15914641]; PLEKHF2 (BioGRID) [PMID 32296183].
MPP4 is in a complex with CRB1 (CORUM) [PMID 15914641]; PALS1 (CORUM) [PMID 15914641].